# respiratory failure

Organism: Danio rerio
Source: Alliance of Genome Resources disease annotations
Evidence codes: IEA electronic annotation

A lung disease characterized by inadequate gas exchange by the respiratory system.

Associated genes (23):
- hbl4 (hexose-binding lectin 4): implicated via orthology, IEA based on MBL2 (Hsa)
- ccl35.2 (chemokine (C-C motif) ligand 35, duplicate 2): marker via orthology, IEA based on CCL5 (Hsa)
- mbl2 (mannose binding lectin 2): implicated via orthology, IEA based on MBL2 (Hsa)
- sftpba (surfactant protein Ba): implicated via orthology, IEA based on SFTPB (Hsa)
- il15 (interleukin 15): marker via orthology, IEA based on IL15 (Hsa)
- sftpbb (surfactant protein Bb): implicated via orthology, IEA based on SFTPB (Hsa)
- nup188 (nucleoporin 188): implicated via orthology, IEA based on NUP188 (Hsa)
- kcnj16a (potassium inwardly rectifying channel subfamily J member 16a): implicated via orthology, IEA based on Kcnj16 (Rno)
- il10 (interleukin 10): implicated via orthology, IEA based on IL10 (Hsa)
- gc (GC vitamin D binding protein): marker via orthology, IEA based on GC (Hsa)
- lepb (leptin b): marker via orthology, IEA based on LEP (Hsa)
- hbl2 (hexose-binding lectin 2): implicated via orthology, IEA based on MBL2 (Hsa)
- hbl1 (hexose-binding lectin 1): implicated via orthology, IEA based on MBL2 (Hsa)
- ghrh (growth hormone releasing hormone): marker via orthology, IEA based on Ghrh (Rno)
- tfpia (tissue factor pathway inhibitor a): implicated via orthology, IEA based on TFPI (Hsa)
- phox2bb (paired like homeobox 2Bb): implicated via orthology, IEA based on PHOX2B (Hsa)
- gstp1.2 (glutathione S-transferase pi 1.2): implicated via orthology, IEA based on GSTP1 (Hsa)
- lepa (leptin a): marker via orthology, IEA based on LEP (Hsa)
- phox2ba (paired like homeobox 2Ba): implicated via orthology, IEA based on PHOX2B (Hsa)
- ccl35.1 (chemokine (C-C motif) ligand 35, duplicate 1): marker via orthology, IEA based on CCL5 (Hsa)
- gstp1.1 (glutathione S-transferase pi 1.1): implicated via orthology, IEA based on GSTP1 (Hsa)
- ghrhrl (growth hormone releasing hormone receptor, like): marker via orthology, IEA based on Ghrhr (Rno)
- abca3b (ATP binding cassette subfamily A member 3b): implicated via orthology, IEA based on ABCA3 (Hsa)

Further genes annotated to more specific terms (116):
- ttn.1 (titin, tandem duplicate 1)
- il1fma (interleukin-1 family member A)
- epas1a (endothelial PAS domain protein 1a)
- myo1hb (myosin IHb)
- alox5b.2 (arachidonate 5-lipoxygenase b, tandem duplicate 2)
- tnfrsf1a (tumor necrosis factor receptor superfamily, member 1a)
- lpcat1 (lysophosphatidylcholine acyltransferase 1)
- hspa4b (heat shock protein family A (Hsp70) member 4b)
- alox5b.1 (arachidonate 5-lipoxygenase b, tandem duplicate 1)
- glsa (glutaminase a)
- vegfab (vascular endothelial growth factor Ab)
- erf (Ets2 repressor factor)
- serpina7 (serpin peptidase inhibitor, clade A (alpha-1 antiproteinase, antitrypsin), member 7)
- dnajb1a (DnaJ heat shock protein family (Hsp40) member B1a)
- myo1ha (myosin IHa)
- nos2a (nitric oxide synthase 2a, inducible)
- thbd (thrombomodulin)
- icam3 (intercellular adhesion molecule 3)
- tgfb1b (transforming growth factor, beta 1b)
- lbx1a (ladybird homeobox 1a)
- mmp9 (matrix metallopeptidase 9)
- tardbpb (TAR DNA binding protein b)
- fxr1 (FMR1 autosomal homolog 1)
- edn1 (endothelin 1)
- psmb9a (proteasome 20S subunit beta 9a)
- f3a (coagulation factor III, tissue factor a)
- cat (catalase)
- adrb2b (adrenoceptor beta 2, surface b)
- epas1b (endothelial PAS domain protein 1b)
- si:ch73-208g10.1 (si:ch73-208g10.1)
- plaua (plasminogen activator, urokinase a)
- adcy9a (adenylate cyclase 9a)
- glsb (glutaminase b)
- dnajb13 (DnaJ heat shock protein family (Hsp40) member B13)
- adrb2a (adrenoceptor beta 2, surface a)
- sgms1b (sphingomyelin synthase 1b)
- tlx3b (T cell leukemia homeobox 3b)
- hmox1b (heme oxygenase 1b)
- c3a.2 (complement C3a, tandem duplicate 2)
- ndst1a (N-deacetylase/N-sulfotransferase (heparan glucosaminyl) 1a)
- atad3 (ATPase family AAA domain containing 3)
- bdnf (brain derived neurotrophic factor)
- agt (angiotensinogen)
- plaub (plasminogen activator, urokinase b)
- serpina1l (serine (or cysteine) proteinase inhibitor, clade A (alpha-1 antiproteinase, antitrypsin), member 1, like)
- mylkb (myosin light chain kinase b)
- tnfrsf1b (tumor necrosis factor receptor superfamily, member 1B)
- tnfb (tumor necrosis factor b (TNF superfamily, member 2))
- glsl (glutaminase like)
- myod1 (myogenic differentiation 1)
- tnnc2.2 (troponin C2, fast skeletal type, tandem duplicate 2)
- psmb9b (proteasome 20S subunit beta 9b)
- zgc:174259 (zgc:174259)
- clcn6 (Cl-/H+ antiporter 6)
- mylka (myosin, light chain kinase a)
- gls2b (glutaminase 2b (liver, mitochondrial))
- alox5b.3 (arachidonate 5-lipoxygenase b, tandem duplicate 3)
- c5ar1 (complement C5a receptor 1)
- ripk3 (receptor-interacting serine-threonine kinase 3)
- ccl38.1 (chemokine (C-C motif) ligand 38, duplicate 1)
- wdr19 (WD repeat domain 19)
- c3a.3 (complement C3a, tandem duplicate 3)
- col2a1a (collagen, type II, alpha 1a)
- c5 (complement C5)
- il1b (interleukin 1, beta)
- ada (adenosine deaminase)
- mir223 (microRNA 223)
- col2a1b (collagen, type II, alpha 1b)
- dctn1b (dynactin subunit 1b)
- c3b.1 (complement C3b, tandem duplicate 1)
- tbxa2r (thromboxane A2 receptor)
- hspa4a (heat shock protein family A (Hsp70) member 4a)
- c3a.1 (complement C3a, tandem duplicate 1)
- dnajb5 (DnaJ heat shock protein family (Hsp40) member B5)
- c3a.4 (complement C3a, tandem duplicate 4)
- mfn1a (mitofusin 1a)
- serpina1 (serpin peptidase inhibitor, clade A (alpha-1 antiproteinase, antitrypsin), member 1)
- nos2b (nitric oxide synthase 2b, inducible)
- zgc:113828 (zgc:113828)
- ighmbp2 (immunoglobulin mu DNA binding protein 2)
- serpine1 (serpin peptidase inhibitor, clade E (nexin, plasminogen activator inhibitor type 1), member 1)
- gls2a (glutaminase 2a (liver, mitochondrial))
- dctn1a (dynactin subunit 1a)
- dnajb4 (DnaJ heat shock protein family (Hsp40) member B4)
- si:ch211-186e20.7 (si:ch211-186e20.7)
- il13 (interleukin 13)
- ambp (alpha-1-microglobulin/bikunin precursor)
- c3a.6 (complement C3a, tandem duplicate 6)
- ttn.2 (titin, tandem duplicate 2)
- tgfb1a (transforming growth factor, beta 1a)
- nppb (natriuretic peptide B)
- cxcl8b.3 (C-X-C motif chemokine ligand 8b, tandem duplicate 3)
- lta (lymphotoxin alpha (TNF superfamily, member 1))
- tardbpa (TAR DNA binding protein a)
- c3b.2 (complement C3b, tandem duplicate 2)
- ndst1b (N-deacetylase/N-sulfotransferase (heparan glucosaminyl) 1b)
- cxcl8b.1 (C-X-C motif chemokine ligand 8b, tandem duplicate 1)
- cxcl8a (C-X-C motif chemokine ligand 8a)
- lbx1b (ladybird homeobox 1b)
- hmox1a (heme oxygenase 1a)
- ramp2 (receptor (G protein-coupled) activity modifying protein 2)
- hbba2 (hemoglobin, beta adult 2)
- tnfa (tumor necrosis factor a (TNF superfamily, member 2))
- zgc:174260 (zgc:174260)
- sgms1a (sphingomyelin synthase 1a)
- dnajb1b (DnaJ heat shock protein family (Hsp40) member B1b)
- ccl38.6 (chemokine (C-C motif) ligand 38, duplicate 6)
- vegfaa (vascular endothelial growth factor Aa)
- f3b (coagulation factor III, tissue factor b)
- ttc21b (tetratricopeptide repeat domain 21B)
- mfn1b (mitofusin 1b)
- nkx2-1 (NK2 homeobox 1)
- sod1 (superoxide dismutase 1, soluble)
- sod2 (superoxide dismutase 2, mitochondrial)
- tnnc2.1 (troponin C2, fast skeletal type, tandem duplicate 1)
- ralgapa1 (Ral GTPase activating protein catalytic subunit alpha 1)

Identifier: DOID:11162
Synonyms: acute and chronic respiratory failure; acute-on-chronic respiratory failure; Respiratory Depression; Respiratory Insufficiency; respiratory insufficiency/failure; ventilatory depression
Parent terms: is a lung disease; is a Respiration Disorders
Child terms with annotated genes: neuronal ceroid lipofuscinosis 15 (1); congenital myopathy 9A (1); congenital myopathy 17 (1); congenital myopathy 21 (5); neonatal lethal pontocerebellar hypoplasia, hypotonia, and respiratory insufficiency syndrome (1); asphyxiating thoracic dystrophy 4 (1); asphyxiating thoracic dystrophy 5 (1); myofibrillar myopathy 9 (2); neonatal respiratory failure (9); adult respiratory distress syndrome (64); pulmonary edema (21); newborn respiratory distress syndrome (26); Hypoventilation (12)
